Allergic asthma
Homo sapiens, DisGeNET, all sources

UMLS: C0155877
Class: Disease or Syndrome

Score 0.1 to 0.3 (9):
- CD14 (CD14 molecule)
- IL4 (interleukin 4)
- IL4R (interleukin 4 receptor)
- IL5 (interleukin 5)
- IL10 (interleukin 10)
- IL13 (interleukin 13)
- IL17A (interleukin 17A)
- TNF (tumor necrosis factor)
- IL33 (interleukin 33)

Score below 0.1, mostly text-mined (362):
IL9, FOXP3, IL1B, IL6, IL18, CHIA, IGHE, STAT6, TLR4, MYDGF, IL25, ADAM33, ORMDL3, CTLA4, HLA-DRB1, IL2RA, IL12B, ISG20, LTA, SEMA3E, FLG, GATA3, IFNA1, IFNA13, IFNG,
ARHGEF5, TIMELESS, PTGDR2, HAVCR1, HPGDS, TSLP, SCGB3A2, MIR155, ADRB2, ARG1, CD34, CHIT1, CSF2, GSTM1, GSTT1, IL1A, IL3, IL16, IRF1, MMP9, SERPINE1, PTGDS, CCL5, CCL11, SFTPD,
TGFB1, SCGB1A1, POSTN, CYSLTR2, RBM45, COPD, IL31, NPSR1, NAT2, AHR, BDNF, C5AR1, CALCA, CMA1, CCR4, CCR5, EDN1, MS4A2, HIF1A, HLA-DPB1, HLA-DQA1, HMGB1, IFNGR1, IL5RA, CXCL8,
IRF7, LTC4S, SMAD3, MUC5AC, NFKBIA, NOS3, ORM1, P2RX4, PDE4A, PIK3CD, PPARG, MAPK1, PTEN, PTGDR, PTPRE, S100A12, CCL2, CCL18, TBXA2R, TLR2, TRPV1, RAD50, NOD1, SPINK5, LAT,
TBX21, IL22, TLR7, MARCHF1, IL21, TRPV4, BCL11B, HAVCR2, IL17F, NLRP3, SERPINA3, ACAA1, ADA, ADORA2A, AGER, JAG1, AGXT, AKT1, ALCAM, ALOX5, AOAH, APOE, AREG, ARG2, RHOA,
BMAL1, ATP5F1A, BCL2, BCL6, BDKRB2, C3, C5, CAMP, FLVCR2, CD4, CD27, CD28, CD86, ENTPD1, CEL, CETN1, CFTR, CHI3L1, CHML, CHRM2, CCR1, CCR3, CCR7, CCR8, CREB1,
CRK, MAPK14, CSF1R, CSF2RA, CTH, CYBA, DAD1, DDIT3, DECR1, DPP4, EDNRB, PHC1, ELN, ENO2, F2RL1, FABP4, FCAR, MTOR, FYN, GAB1, GNAO1, XCR1, NR3C1, PDIA3, GSTP1,
HAS2, HLA-B, HLA-DPA1, HLA-DQB1, HLA-DQB2, HNMT, HRH1, HSPA4, HSPD1, IFNGR2, IL1RN, IL3RA, IL9R, IL13RA1, IL13RA2, TNFRSF9, IDO1, INPP4A, IRF4, ITGB4, KNG1, LAG3, RPSA, LEP, LGALS1,
LGALS3, MCC, MPO, MYB, NFKB1, NOTCH1, NPR1, NT5E, NTS, NTSR1, OXA1L, PAPPA, PRKN, PCDH1, PDCD1, PDE4B, PIK3CA, PIK3CB, PIK3CG, PLA2G1B, PLA2G4A, PLK1, PSMD7, PTAFR, PTPN11,
PXN, RHEBP1, RHEB, RNASE2, RORA, RPL17, SAA1, SAA2, SERPINB3, CCL7, CCL17, CCL25, XCL1, SFRP4, SLC2A1, SMPD1, SNCA, SOD3, SPP1, STAT3, TAP1, TFF2, TGFB2, TGFBR3, THBS1,
KLF10, TIMP1, HSP90B2P, VDR, VEGFA, EZR, YWHAZ, PRRC2A, AIMP2, EPX, ELP1, DDO, PLA2G4C, TP63, RIPK2, IL18R1, SMC3, PDCD5, LPAR2, IL33R, ARHGEF2, IL32, S1PR2, KLF4, LIPG,
GRAP2, HDAC9, SPATA2, EDIL3, RABEPK, LANCL1, KAT5, BATF, CXCL13, AHSA1, ZNF266, CCR9, EBNA1BP2, SLC27A5, PIM2, PLA2R1, SIRT1, OPN3, IL17RA, TFIP11, RNF19A, POLDIP2, TES, PTPN22, SLC17A5,
IL37, SIGLEC8, SIT1, DLL1, PHF11, SDF4, WDR83OS, IL23A, IL17D, DUOX1, TLR9, GSDMB, CTNNBL1, LTB4R2, AICDA, NUFIP2, CRLF2, VSIR, NOD2, SEMA4A, ARHGEF28, CPLANE1, MUL1, PDCD1LG2, CD276,
DOCK8, PARP9, MEX3B, IL38, RIOX2, DCLK3, WDR20, CAMK2N2, EGLN2, EGLN3, SLC25A25, SLCO6A1, WDR36, PLB1, CBLL2, SLC5A8, ZFPM1, CDHR3, IL27, SEC14L3, IFNL3, IFNL1, ARMH1, LINC01193, GSTK1,
ACF, MIR126, MIR15A, MIR29C, MIR34A, MIR410, METTL24, CCR2, MIR943, RPL17-C18orf32, RAB4B-EGLN2, H3P28
